succinate-hydroxymethylglutarate CoA-transferase activity
Sus scrofa, Gene Ontology annotations

Catalysis of the reaction: 3-hydroxy-3-methylglutarate + succinyl-CoA = (3S)-3-hydroxy-3-methylglutaryl-CoA + succinate.

Identifier: GO:0047369
Parent terms: is a CoA-transferase activity
Aspect: molecular function
Evidence codes: IBA biological aspect of ancestor; IEA electronic annotation

Genes annotated directly (1):
- SUGCT (succinyl-CoA:glutarate-CoA transferase): enables, IEA; IBA
